male germ-line stem cell asymmetric division
Drosophila melanogaster, Gene Ontology annotations

The self-renewing division of a germline stem cell in the male gonad, to produce a daughter stem cell and a daughter germ cell, which will divide to form the male gametes.

Identifier: GO:0048133
Synonyms: male germ-line stem cell renewal
Parent terms: is a germline stem cell asymmetric division; part of spermatogenesis
Aspect: biological process
Evidence codes: IGI genetic interaction; IMP mutant phenotype

Genes annotated directly (8):
- Alms1a (Alstrom syndrome 1a): involved in, IMP PMID:32965218
- piwi (P-element induced wimpy testis): involved in, IMP PMID:9851978
- chico (chico): involved in, IMP PMID:19384053
- InR (Insulin-like receptor): involved in, IMP PMID:19384053
- Mps1 (Monopolar spindle 1): involved in, IGI with Mgtor PMID:26714316
- mad2 (mad2): involved in, IGI with Mgtor PMID:26714316
- Mgtor (Megator): involved in, IMP PMID:26714316
- ALiX (ALG-2 interacting protein X): involved in, IMP PMID:25635693
